Organism: Homo sapiens
Source: miEAA, NPInter mature

microRNAs (11):
- hsa-miR-335-3p
- hsa-miR-3180-3p
- hsa-miR-513b-5p
- hsa-miR-146a-3p
- hsa-miR-4307
- hsa-miR-145-3p
- hsa-miR-760
- hsa-miR-4328
- hsa-miR-1468-5p
- hsa-miR-197-3p
- hsa-miR-1276

microRNA set: HIST1H2AH
